Gene set: KP2
Species: Homo sapiens
Database: Harmonizome dataset CCLE Cell Line Gene CNV Profiles
Description: Human pancreatic cancer cell line of primary pancreatic origin. (BRENDA Tissue and Enzyme Source Ontology, BTO_0003550)
Set type: cell line
Association: gene-cell line associations by copy number variation of gene across cell lines
Measurement: copy number variation by microarray

High copy number (146):
OR4F4 DMBT1 EPSTI1 NDUFB7 MIR639 DNAJB1 CLEC17A TECR GIPC1 PTGER1 OR7C1 ZNF333 PKN1 OR7A5 OR7A10 ADGRE2 SMG1P7 ADGRE5 USP20 CLEC18A SPATA31C1 THSD4 ADGRE3 DDX39A CELP
CFHR3 HERC1 DNAJC15 MALL NPHP1 CSF3R MTLN LOC100507334 CEL STK40 LSM10 MRPS15 OSCP1 MIR1972-1 MIR1972-2 PDXDC2P-NPIPB14P POSTN TRPC4 LRBA LINC00547 TTPAL SERINC3 HNF4A MTRF1 MIR5006
RGCC NAA16 OR7E37P VWA8-AS1 KBTBD7 VWA8 AKAP11 TNFSF11 WBP4 SUGT1P3 NUDT15 SUCLA2 KBTBD6 EXOSC8 ALG5 ITM2B MIR320D1 RB1-DT FAM216B CSNK1A1L SUPT20H ELF1 RFXAP MIR621 MED4-AS1
MED4 MAB21L1 SLC25A15 MRPS31 DGKH ERICH6B SIAH3 CBY2 LACC1 CCDC122 LINC00563 LCP1 RUBCNL RNU6-66P CCNA1 HTR2A NBEA CPB2-AS1 CPB2 SERTM1 SMAD9 TPT1 SNORA31 KCTD4 LINC00462
SLC25A30 LINC00330 TPTE2P5 RCBTB2 LINC00571 NHLRC3 LINC00366 UFM1 TPT1-AS1 OR4F13P FOXO1 COG3 SOHLH2 SPART-AS1 SPART DCLK1 ZC3H13 LHFPL6 NRAD1 GTF2F2 CYSLTR2 GPALPP1 LPAR6 ENOX1 LINC00457
SMIM2-IT1 PROSER1 NUFIP1 LINC00598 TPTE2P3 ESD TSC22D1-AS1 LINC00548 STOML3 LINC00332 RFC3 ZAR1L SERP2 MIR4305 COG6 LINC00558 TSC22D1 MIR1297 N4BP2L1 MICOS10P1 N4BP2L2-IT2

Low copy number (1002):
ZNF844, PLA2G4F, ATP2B1-AS1, LY86-AS1, LAMA4, EML5, EYS, OTX2-AS1, FEM1A, HGC6.3, CABYR, TTC39C, MIR320C2, HRH4, IMPACT, OSBPL1A, DLG5, FRMD1, KIF25, SLC35F4, SS18, PSMA8, RMC1, NPC1, ANKRD29,
PDE9A, AQP4, PCAT18, RIOK3, RCN2, TSPAN3, LINC00597, HMG20A, LINC00907, SYT4, SLC25A52, B4GALT6, PSTPIP2, TRAPPC8, RNF125, RNF138, SLC14A1, FBXO22-AS1, FBXO22, UBE2Q2, LAMA3, MIR302F, DSC2, DSC1, TAF4B, DACT2,
HAUS1, DSC3, ZNF271P, ZNF24, ZNF396, INO80C, ARK2N, VIRMA, MIR3975, MIR187, C18ORF21, TTR, MIR4319, LOC100652770, HDHD2, EPG5, MEP1B, AQP4-AS1, LOC253044, WBP11P1, DSG3, DSG1, NRG4, KLHL14, TYRO3P,
ETFA, LINGO1, GALNT1, ATP5F1A, LOC645752, DTNA, LOC729950, SNORD58A, SNORD58C, SNORD58B, RPL17, MIR1539, C18orf32, RPL17-C18orf32, MAPRE2, NOL4, SLC39A6, PIK3C3, ELP2, ACAA2, SCARNA17, ELOA3BP, ELOA2, ELOA3DP, ELOA3P,
SIGLEC15, DSG2, IER3IP1, MIR4743, KC6, TPGS2, MIR4318, MIR548AV, CDH19, ASXL3, MIR5583-2, MIR5583-1, DSG4, MIR4744, MAML3, SERPINB13, SERPINB12, SERPINB2, HMSD, VPS4B, KDSR, SERPINB7, SERPINB3, ZBTB7C, PSTPIP1,
KCTD1, MIR5011, MC4R, FECH, NARS1, DSEL, BOD1L2, ST8SIA3, TXNL1, LIPG, SLC25A51P1, MIR3591, MIR122, SMAD7, ZNF397, ZSCAN30, ARK2C, CBLN2, CCDC68, RAB27B, SERPINB4, ZCCHC2, LOC400654, PMAIP1, SERPINB10,
LOC100505549, KIAA1328, LOC100505817, CDH20, CDH2, LOC100505474, C18orf54, STARD6, SLC66A2, TXNL4A, HSBP1L1, CFAP53, CXXC1, MBD1, SMAD2, ZNF532, SERPINB5, GALR1, SDHAP1, PIAS2, LMAN1, GRP, RAX, SLC35D4, CCDC178,
RIMBP2, SNORA37, POLI, PEAK1, CHST9, ZNF521, MIR4320, SALL3, DYNAP, PHLPP1, OACYLP, RIT2, CPLX4, LINC-ROR, ST8SIA5, FLNA, ONECUT2, SKA1, SERPINB8, CDH7, DYM, RBFA, PARD6G-AS1, FAM107B, FBXO15,
TIMM21, C18orf63, CYB5A, RNF152, LOC100505776, MIR4529, KATNAL2, RELCH, ADNP2, MOCOS, ATP8B1, SEC11C, MIP, SPRYD4, GLS2, CNPY2, IL23A, PAN2, APOF, STAT2, LINC01088, LOC100131655, RTTN, CNDP1, ZNF407-AS1,
CNDP2, TSHZ1, PTGR3, GRM7, LINC00908, SMIM21, PARD6G, LOC400655, ZNF236, PRIM1, MTG1, NACA, PTGES3, ATP5F1B, BAZ2A, SNORD59B, SNORD59A, TIMELESS, RBMS2, PA2G4, ZC3H10, RPL41, ESYT1, COQ10A, CS,
MYL6, MYL6B, RNF41, NABP2, SLC39A5, RAB5B, SUOX, PMEL, CDK2, DGKA, PYM1, ALPK2, TMX3, MMP19, MBD2, DIPK1C, DNAJC14, TMEM198B, ORMDL2, SARNP, GDF11, CD63, RDH5, ITGA7, BLOC1S1,
BLOC1S1-RDH5, TMT1B, NFATC1, ATP9B, TMEM266, TAC3, RPS26, ANKRD52, SMARCC2, IKZF4, HSD17B6, ERBB3, OR6C75, OR6C65, OR6C76, OR6C2, OR2AP1, OR6C70, OR6C68, OR6C4, TNFRSF11A, AMIGO2, AVIL, TSFM, METTL1,
EEF1AKMT3, MBP, SNX29P1, ZNF516, CD226, MYO1A, NAB2, NEMP1, STAT6, SHMT2, COXFA4L2, MIR1228, R3HDM2, STAC3, ZBTB39, ACKR5, LRP1, NXPH4, GAREM1, OR6C3, TPBG, IBTK, OR9K2, CALCOCO1, MIR196A2,
HOXC13-AS, HOTAIR, HOXC11, HOXC10, HOXC13, HOXC12, SLC8A1, RIPPLY2, CYB5R4, LINC00305, PCED1B-AS1, PCED1B, MIR4698, AGAP2, TSPAN31, AGAP2-AS1, CDK4, MIR26A2, MARCHF9, DTX3, B4GALNT1, ARHGEF25, SLC26A10P, LOC339298, ARHGAP9,
INHBE, RDH16, SDR9C7, NUTM2G, TBX18, MYC, CCDC102B, NPFF, TARBP2, AMHR2, PRR13, MAP3K12, ATF7, LOC100652999, SP7, SLC61A1, OR6C74, OR6C6, OR10A7, LOC100240734, LINC02381, HNRNPA1, NFE2, CBX5, MIR3198-2,
COPZ1, MIR148B, HOXC9, HOXC8, HOXC6, PRSS35, RPAP3, ITGA5, ZNF385A, GPR84, GTSF1, MRAP2, MIR924HG, ATP5MC2, LOC100506844, ATP23, RWDD2A, CTDSP2, PGM3, PIP4K2C, LRIG3, DCTN2, MBD6, INHBC, DDIT3,
MARS1, ITGB7, CSAD, ZNF740, RARG, IGFBP6, TCF4, PCBP2, SIM1, SP1, AAAS, MYG1, PFDN5, ESPL1, MIR3692, RHEBL1, KCNH3, MCRS1, FAM186B, TUBA1C, LOC100240735, SMUG1, SPATS2, TUBA1A, LOC100335030,
PRPH, DNAJC22, POU3F2, TROAP, C1QL4, MIR615, HOXC5, HOXC4, ZNF407, ENDOU, SNAP91, CEP162, RPRD1A, MUCL1, GLYCAM1, DCD, LACRT, NCKAP1L, PPP1R1A, PDE1B, RAN, FLJ12825, SETBP1, OS9, CYP27B1,
SMARCD1, ASIC1, LOC283332, AQP2, GPD1, AQP6, AQP5, RACGAP1, BCDIN3D-AS1, BCDIN3D, GLI1, TAMALIN, ATG101, ACVR1B, SOCS6, NT5E, PRIM2, KRT3, KRT1, KRT2, KRT76, NDUFAF4, OR10P1, SERPINB11, KRT6B,
KRT6C, KRT6A, KRT5, KRT74, KRT73, KRT72, KRT18, OR6C1, ODF4, NEUROD4, RND1, PRKAG1, KMT2D, WNT10B, DDN, DDX23, CACNB3, MIR4701, ADCY6, CCNT1, SPMIP11, DHH, SNORA2B, FMNL3, PRPF40B,
TMPRSS12, CSRNP2, LMBR1L, TUBA1B, FBXL4, MIR4466, DOP1A, STX2, CCNC, PRDM13, TMBIM6, LOC643542, MIR1293, LIMA1, CERS5, COX14, PXN-AS1, PXN, PLA2G1B, SIRT4, ME1, MIR4643, MRO, MIR2113, SLC38A2,
PIGN, SLC16A7, TESPA1, FIGNL2, BICDL1, KIF5A, ANKRD33, NR4A1, SOAT2, LOC283335, SNHG5, SNORD50A, SNORD50B, KRT7, LINC00592, KRT81, KRT79, KRT78, KRT77, MCHR2-AS1, MCHR2, COQ3, UBE3D, PNISR, MMS22L,
KRT71, NOX3, TMEM242, MANEA, FKBP11, WNT1, ARF3, TFB1M, CLDN20, ANP32D, LYLDT1, LALBA, OR8S1, RFC5, SNORA2C, KANSL2, SNORA2A, MIR1291, SYNCRIP, LETMD1, TMT1A, HIGD1C, CTDP1, SERAC1, ISL2,
SLC48A1, GTF2H5, CTIF, MIR1178, PRKAB1, MAS1, TSTD3P, RPLP0, RAB35, FAM186A, PEBP1, NCKAP5L, MSI1, RPL6, KRT80, SLC4A8, FAIM2, SNX14, GJA10, CASP8AP2, KRT4, KRT82, GOLGA8A, OAS1, LOXHD1,
H1-7, SRSF12, PNRC1, PM20D2, GABRR1, MAPK4, ZNF641, FHL5, UFL1, DRC2, WSB2, DAZAP2, BIN2, POU6F1, TFCP2, SLC11A2, ATG5, CFAP73, SLC8B1, DDX54, RITA1, DRC10, TPCN1, LINC01257, LHX5,
LYRM2, SYNJ2-IT1, MDN1, HDAC7, RAPGEF3, HRK, ASB8, LOC729603, PFKM, SENP1, CCDC184, OR10AD1, COL2A1, TMEM106C, MRPL18, PNLDC1, TCP1, SNORA29, SNORA20, MIR4498, AIRN, USP45, LINC02874, VSIG10, MIR4472-2,
HNF1A-AS1, HNF1A, TP53TG3D, SDSL, ACAT2, LOC100129518, SDS, COX6A1, TRIAP1, GATC, SRSF9, DYNLL1, NRAV, MTRES1, SLC38A4, SCN8A, ACVRL1, CELA1, CNKSR3, ACADS, MIR4700, UNC119B, MLEC, EIF4B, KRT86,
SUDS3, MIR4464, RASAL1, GPR63, NAA25, ERP29, TMEM116, TRAFD1, RARS2, SLC35A1, FAXC, OAS3, DTX1, RPH3A, OAS2, FHOD3, RRAGD, LINC01590, UBE2J1, POPDC3, AKIRIN2, SPACA1, PLBD2, SMAGP, TIAM2,
CAMKK2, LIN28B-AS1, HDDC2, HEY2, LINC01465, MIRLET7I, MON2, HTR1E, LOC643623, C6orf58, DYNLT1, RNF146, KIAA0408, MTCL3, GJB7, CGA, LPAL2, HSPB8, FBXO21, MAP1LC3B2, LINC00173, OASL, WTAP, POP5, RSPO3,
SNX9, RNF10, MIR3918, ADAM1A, STX7, GALNT6, LRRC10, CCT2, MIR3913-2, MIR3913-1, PHETA1, TAAR5, TAAR3P, SNORA33, SNORD101, SNORD100, RPS12, SLC18B1, DYRK2, LINC00326, QRSL1, LINC01630, TAAR6, TAAR8, MEX3C,
RNGTT, CABP1, CLVS2, FABP7, SMPDL3A, OR4K1, CNR1, SYTL3, MAP3K7, POPDC1-AS1, ORC3, NOMO1, CRYBG1, FUT9, IGF2R, PRDM1, RNF217-AS1, P2RX4, HINT3, XPOT, TRMT11, SLC22A3, SYNJ2, TMEM233, TMEM181,
LYZ, MIR1279, SMIM8, ECHDC1, LIN28B, TBK1, MIR548Z, MIR548C, YEATS4, SLC22A1, CAND1, NPIPA1, LARP4, NOS1, INPP4B, SPRING1, VDR, OSTCP1, NMBR, ZNF84, COQ5, ZNF140, CENPW, ME2, MAPKAPK5-AS1,
ALDH2, LINC00938, TCF21, LINC01312, VNN2, VNN3P, AVPR1A, USP30-AS1, CUX2, SH2B3, HECTD4, ATF1, SCAF8, TAAR1, TAAR2, TAAR9, PTPN11, SPPL3, OR4M1, SLC38A1, TCTN2, TBX3, KRT8, SLC6A10P, RXYLT1,
HACE1, BCLAF1, MTFR2, CFAP206, BEND3, RTN4IP1, RNF103-CHMP3, KICS2, RMND5A, EZR, ANAPC5, MIR4465, P2RX7, CPSF6, EPHA7, SLC22A2, GNS, CCDC60, LLPH, GCN1, MIR620, OPRM1, LINC00934, MIR3662, DIP2B,
C12orf43, TAGAP, RPSAP52, SNRNP35, SERINC1, OR4K2, HELB, RILPL1, MIR3908, RILPL2, ALKBH2, TMED2, DDX55, KMT5A, MAPKAPK5, TMEM244, RNF217, VNN1, GJA1, USP30, MYL2, VHRT, KCNMB4, SOD2, ANKRD6,
PTPRB, POMK, RNFT2, ASCC3, ARHGAP18, TBX5, TBX5-AS1, MIR3668, VTA1, BEST3, SEC63, FBXW8, SNORA49, PLG, LOC100130238, EP400P1, DDX51, GALNT9, NOC4L, OR4K5, ADAT2, PEX3, FUCA2, HYMAI, LOC100507250,
SF3B5, C12orf56, SLC35E3, OR4Q3, RAP1B, SNORA70G, SMOC2, ZNF292, TBC1D30, CITED2, SCAF11, SMLR1, LINC01010, NHSL1-AS1, C6orf163, CCDC28A, MIR4304, ARL6IP4, OGFOD2, CNOT2, ALDH8A1, CDK2AP1, MTRFR, SLC2A12, HMGA1P7,
LINC01277, RSPH3, TMBIM4, HSF2, PDXDC1, FOXN4, UNG, MIR1207, FZD10, FZD10-AS1, EIF2B1, KCTD10, LINC01013, ACAD10, FAM229B, CCN6, TUBE1, SVOP, DAO, AMD1, GTF3C6, SLC60A2, FNDC1, RPF2, LOC100132735,
LRCOL1, POU5F1B, ATP6V0A2, GPR6, USP15, KRT83, FBRSL1, SLC35D3, PPP1CC, IL22RA2, AGPAT4-IT1, CCN2, ADGRG6, NR2E1, OLIG3, OSTM1, MIR1204, TRAF3IP2-AS1, TRAF3IP2, MSRB3, CTAGE9, OR2A4, TSG1, ENPP1, TWF1,
DDO, SLC22A16, LOC285740, CPM, LTV1, MAP3K4, MDM2, NUP107, PDSS2, MLXIP, LOC645434, LINC02389, TPD52L1, THEMIS, ABRACL, REPS1, RASSF3, IPCEF1, ZBTB24, CASC8, CD164, SMPD2, MICAL1, PPIL6, ARG1,
LOC100507462
